Organism: Homo sapiens
Source: Probes & Drugs

Targets (6):
- PIK3CG (phosphatidylinositol-4,5-bisphosphate 3-kinase catalytic subunit gamma): biochemical pActivity 9.0
- PIK3CD (phosphatidylinositol-4,5-bisphosphate 3-kinase catalytic subunit delta): biochemical pActivity 7.8
- MTOR (mechanistic target of rapamycin kinase): biochemical pActivity 8.33; cellular pActivity 7.05
- PIK3R1 (phosphoinositide-3-kinase regulatory subunit 1): biochemical pActivity 7.8
- PIK3CB (phosphatidylinositol-4,5-bisphosphate 3-kinase catalytic subunit beta): biochemical pActivity 7.47
- PIK3CA (phosphatidylinositol-4,5-bisphosphate 3-kinase catalytic subunit alpha): biochemical pActivity 8.47; cellular pActivity 7.94

Compound: PI3K/mTOR Inhibitor-2
